4-nitrobenzaldehyde
Homo sapiens, DSigDB

Evidence: PubChem bioassay activity

Targets (1):
- ESR1 (estrogen receptor 1): Potency 30.8249 uM
